Organism: Homo sapiens
Source: GenCC gene-disease validity submissions

Genes (1):
- SPG7 (SPG7 matrix AAA peptidase subunit, paraplegin): strong (autosomal recessive, Labcorp Genetics (formerly Invitae)) PMID:602783 PMID:9634528; definitive (autosomal recessive, Laboratory for Molecular Medicine); supportive (autosomal dominant, Orphanet) PMID:17646629 PMID:20301286; strong (autosomal recessive, PanelApp Australia) PMID:9635427 PMID:16534102; 1 more

Disease: hereditary spastic paraplegia 7
Identifier: MONDO:0011803
